# Cytosolic leucine transfer rnas (TRNA-C-LEU)

Organism: Drosophila melanogaster
Source: FlyBase gene groups

Cytosolic leucine-caa transfer rnas (TRNA-C-LEU-CAA) (4):
- tRNA:Leu-CAA-1-1 (transfer RNA:Leucine-CAA 1-1)
- tRNA:Leu-CAA-2-1 (transfer RNA:Leucine-CAA 2-1)
- tRNA:Leu-CAA-2-2 (transfer RNA:Leucine-CAA 2-2)
- tRNA:Leu-CAA-2-3 (transfer RNA:Leucine-CAA 2-3)

Cytosolic leucine-taa transfer rnas (TRNA-C-LEU-TAA) (4):
- tRNA:Leu-TAA-1-1 (transfer RNA:Leucine-TAA 1-1)
- tRNA:Leu-TAA-4-1 (transfer RNA:Leucine-TAA 4-1)
- tRNA:Leu-TAA-2-1 (transfer RNA:Leucine-TAA 2-1)
- tRNA:Leu-TAA-3-1 (transfer RNA:Leucine-TAA 3-1)

Cytosolic leucine-aag transfer rnas (TRNA-C-LEU-AAG) (4):
- tRNA:Leu-AAG-1-1 (transfer RNA:Leucine-AAG 1-1)
- tRNA:Leu-AAG-1-2 (transfer RNA:Leucine-AAG 1-2)
- tRNA:Leu-AAG-1-3 (transfer RNA:Leucine-AAG 1-3)
- tRNA:Leu-AAG-1-4 (transfer RNA:Leucine-AAG 1-4)

Cytosolic leucine-cag transfer rnas (TRNA-C-LEU-CAG) (8):
tRNA:Leu-CAG-1-1, tRNA:Leu-CAG-1-2, tRNA:Leu-CAG-1-3, tRNA:Leu-CAG-1-7, tRNA:Leu-CAG-1-5, tRNA:Leu-CAG-1-4, tRNA:Leu-CAG-1-6, tRNA:Leu-CAG-1-8

Cytosolic leucine-tag transfer rnas (TRNA-C-LEU-TAG) (2):
- tRNA:Leu-TAG-1-1 (transfer RNA:Leucine-TAG 1-1)
- tRNA:Leu-TAG-1-2 (transfer RNA:Leucine-TAG 1-2)

Identifier: FBgg0000403
Parent terms: subgroup of Cytosolic transfer rnas (TRNA-C)
Child terms with annotated genes: Cytosolic leucine-caa transfer rnas (TRNA-C-LEU-CAA) (4); Cytosolic leucine-taa transfer rnas (TRNA-C-LEU-TAA) (4); Cytosolic leucine-aag transfer rnas (TRNA-C-LEU-AAG) (4); Cytosolic leucine-cag transfer rnas (TRNA-C-LEU-CAG) (8); Cytosolic leucine-tag transfer rnas (TRNA-C-LEU-TAG) (2)
